ZNF737 (zinc finger protein 737)
Homo sapiens, ChEA3 tissue library, skin

Content: genes co-expressed with the factor in samples of this tissue

Co-expressed genes (300):
ZNF43 PDE6A GK5 ZNF626 ABRAXAS1 ZNF675 CTD-2554C21.2 ZNF91 ZNF430 CTD-2014N11.3 CYB5A SLCO4C1 ERV3-1 ZNF555 SEC14L4 UGT2A1 IYD FTH1P26 SERPINA10 ZNF253 ACSM3 RP5-979D14.1 AC114760.1 DUSP28 ARHGAP28
FMO5 ACADM ZNF117 ZNF254 RP11-484L7.2 IDH1 NR5A2 AKAP5 ZNF785 ZNF8 PGAM4 HMGN1P17 CYP4F8 BOLA3P4 ATF7IP2 FBXO24 FAR2 ZNF714 TTC3 ZNF141 PECR SPIB RPS12P20 N4BP2 LHFPL5
AADACL3 SEC14L6 RP11-255H23.2 GOLGA4 RP11-338L22.3 TMEM116 FADS1 RP11-646I6.3 SLC19A3 ADGRL3 SLC60A2 FRRS1L PDCD6IPP2 MPV17L SCN3B PATE4 ATRX JMJD1C DBT ZNF850 UNGP1 RP11-449H3.3 ACOXL ZNF486 PLA2R1
RP11-169L17.3 IPO5P1 RP11-453N18.1 ADGRG2 ZNG1A RIMKLA AP3B2 RP11-400K9.2 PTCHD1 NWD1 GOLGB1 GALR1 RNF125 MOGAT1 ABHD5 ROS1 FAM153CP ESCO1 CA6 NAALADL2 BAZ2B RPL7P36 UPB1 AKAP9 THRSP
ZNF736P6Y ANKHD1 AC063976.7 ATCAY ZNF107 OLA1P3 C4BPB ZNF725P CTD-2311M21.2 AC078899.3 CCDC30 ZNF382 SIGLEC8 HAO2 ZNF506 POLN BNIP3P39 IRAK1BP1 ZNF490 FCAR RP11-45J1.1 SMIM8 F2RL3 ZNF844 YWHAQP5
DNAAF6 CENPC TRPM6 PNLDC1 DRAXIN NLRP12 SOAT1 TCF23 PDZK1 SEC14L5 PLEKHD1 PLA2G7 ZNF713 IQCJ HIBCH TERB1 CHST6 SLC52A1 ELF2 RP11-974F13.1 RPL17P19 ZNF417 ZNF793 AC021021.1 TMEM78
ZNF814 TLCD4 CCDC186 PEX1 OFD1P6Y ZNF681 GSTM5P1 FAXDC2 GOLGA6L22 ZNF90 AP4S1 TRIM73 ZNF451 IGFL4 RP11-33B1.1 ZNF724 TMEM213 TF RHOH RP11-466F5.6 RP11-157K17.5 VENTX LILRA2 AGXT ACSBG1
TVP23C SLC22A11 RPS6P20 SCN11A BRWD1 BPY2 BPY2B BPY2C CCDC62 FAM47E SVOP ZNF644 TFPI CNKSR3 TRIP11 DMAC2L NYAP2 CTCFL TTC39B ZNF765 MGA CTD-2521M24.4 RRN3P1 ZNF442 BPTF
ZNF587 NPAP1 FADS6 ZNF101 ZNF493 SPATA6L ATP1A4 N4BP2L2 ACACB PXMP4 ZNF154 AK9 ANKRD36 ZFR2 DAPK2 HELZ ZNF557 OTUD6A DGAT2L6 FBXL20 ABCC6 SGK2 SLAMF6 LINC02210 MYT1L
DENND4C RICTOR ENPP6 CCDC198 ABHD18 ACSM2A OR51E2 RP11-52B19.10 ZNF439 OFD1P5Y RP11-74M13.4 TVP23A LY9 ZNF774 DNAH17 RBMY2AP MAPT CEP350 ZNF813 ATG14 ACAA2 MEFV AC104772.1 TPTE2P2 PIK3C2G
KIF6 PHIP ADAT2 ZNF726 C5AR2 TMC2 ATP1B4 WDR17 CYP3A43 P2RY4 MCF2L2 ALOX15B AP006285.1 AP006285.2 KCTD19 UEVLD GP2 TLR10 RBMY2CP RBMY2DP PRR27 MYOZ3 RP11-730A19.5 CIROZ CNTNAP5
BMS1P17 CFAP97D1 USHBP1 SLC26A8 BNIP3P10 ALDH6A1 AWAT2 NCMAP NANOG ZNF788P BEAN1 ACSL1 RP11-480I12.9 NUDT3 CABP4 NIBAN3 ZMYM6 ZNF660 SLC1A6 GSTT4 PCDH11Y SHE MTARC1 HELB ALOX12P2
